Organism: Homo sapiens
Source: Harmonizome dataset Roadmap Epigenomics Histone Modification Site Profiles
Set type: histone modification site profile
Association: gene-histone modification site profile associations by modification of histone near gene in cell or tissue
Measurement: histone DNA-binding by ChIP-seq

Genes (1996):
A2M, A4GALT, AASDH, AATF, ABCB7, ABCC3, ABCD3, ABCD4, ABCG1, ABI3BP, ABRAXAS1, ACAA2, ACACA, ACAD10, ACAD11, ACAD9, ACBD3, ACIN1, ACOX3, ACP3, ACP6, ACSL4, ACSS3, ACTA2, ACTR2,
ACTRT3, ACYP1, ACYP2, ADAM9, ADAMTS12, ADAMTSL1, ADAT2, ADD1, ADGRL4, ADH1B, ADIPOR1, ADM, ADPRH, AGA, AGK, AGL, AGPAT3, AHR, AHSA1, AIMP1, AKAP1, AKAP7, AKAP8, AKAP9, AKIP1,
AKIRIN1, AKR1B1, ALCAM, ALDH18A1, ALDOA, ALG1, ALG14, ALG2, ALG3, ALG5, ALG9, ALKBH1, ALKBH4, AMBRA1, ANAPC15, ANAPC4, ANKFY1, ANKIB1, ANKRD17, ANKRD36, ANKRD44, ANKRD46, ANXA2R, ANXA5, AP1B1,
AP1M1, AP1M2, AP3B1, AP5M1, AP5Z1, APBB2, APBB3, APEX2, APH1A, APLF, APOBEC3C, ARCN1, ARFGEF1, ARFIP2, ARHGAP11A, ARHGAP12, ARHGAP18, ARHGAP20, ARHGAP29, ARHGAP42, ARHGAP5, ARHGAP5-AS1, ARHGAP9, ARHGEF18, ARHGEF37,
ARID2, ARID4B, ARL1, ARMC8, ARPC1A, ARPC4, ARPC4-TTLL3, ARRDC1-AS1, ARSB, ARSL, ASAH2B, ASAP3, ASCC1, ASH1L, ASH2L, ASNSD1, ASPH, ATAD1, ATAD2B, ATAD3B, ATE1, ATG2B, ATG4C, ATP10D, ATP1A1-AS1,
ATP2B4, ATP5IF1, ATP5MC2, ATP5MG, ATP5MK, ATP5PB, ATP5PD, ATP6V0A2, ATP6V1D, ATP6V1F, ATP7A, ATPAF1, ATXN2L, AUNIP, AURKB, AVEN, B3GALNT1, B4GALT5, B4GALT7, BABAM2, BAG5, BAZ2B, BBS4, BCAR3, BCCIP,
BCL10, BCL2A1, BCL9, BCLAF1, BDNF-AS, BEND6, BET1, BET1L, BFSP1, BLOC1S2, BMI1, BMPER, BMS1P4, BOD1L1, BOLA3, BOLA3-DT, BORCS5, BORCS8, BORCS8-MEF2B, BPNT1, BPNT2, BRAF, BRAP, BRCC3, BRD9,
BTBD7, BTBD9, BTD, BTF3, BTF3L4, BTN2A2, C11ORF48, C11orf52, C11orf58, C11orf65, C11orf71, C15orf40, C17orf107, C17orf67, C18ORF21, C19orf47, C1orf21, C1orf220, C1orf50, C1orf52, C1orf53, C1QTNF2, C1QTNF6, C1RL-AS1, C20orf96,
C22orf23, C2CD4A, C3orf62, C5orf24, C5orf34, C5orf52, C6orf120, C6orf52, C6orf62, C7orf25, C8orf44, C8orf44-SGK3, C8orf48, C9orf43, CA13, CA5B, CACNA2D1, CALCRL, CALHM4, CAMK2D, CAMKMT, CAMTA2, CAPG, CAPN7, CAPZA1,
CARF, CASK, CASP3, CAST, CATSPERE, CAV2, CAVIN4, CBR1, CBR4, CBX3P2, CC2D1B, CC2D2A, CCDC121, CCDC157, CCDC170, CCDC186, CCDC43, CCDC50, CCDC57, CCDC62, CCDC66, CCDC7, CCDC81, CCDC82, CCDC83,
CCNB1IP1, CCNJL, CCNL2, CCRL2, CCT7, CD109, CD164, CD274, CD2AP, CD96, CDC26, CDC37L1, CDC42BPB, CDC42SE2, CDCP1, CDH6, CDKAL1, CDKN2AIP, CDKN2C, CEBPZ, CENPE, CENPF, CENPH, CENPK, CENPL,
CENPN, CEP126, CEP135, CEP295, CEP41, CEP43, CEP44, CEP76, CEP78, CEP83, CEP97, CEPT1, CETN3, CFAP300, CFAP97D1, CFL1P1, CFL2, CHAC2, CHCHD7, CHD8, CHM, CHPT1, CHST14, CHTF8, CIAO2A,
CIMIP6, CIPC, CIRSR, CISD1, CKAP2, CLCN2, CLCN6, CLDN1, CLDND1, CLEC12B, CLEC2B, CLHC1, CLTA, CLTC, CLXN, CMAHP, CMAS, CMC2, CMC4, CMSS1, CMTM7, CNIH1, CNOT2, CNOT6L, CNOT8,
CNOT9, CNPY2, CNPY3, CNTF, COA1, COA4, COA5, COA7, COA8, COG4, COG8, COL21A1, COL4A5, COL4A6, COL6A1, COLGALT2, COMMD1, COMMD3, COMMD3-BMI1, COMMD7, COPG1, COPG2, COPS4, COPS6, COPS7A,
COPS7B, COX10, COX11, COX7A2, COXFA4, CPA3, CPSF3, CREB1, CREB5, CREG1, CRIPT, CROT, CRYAB, CRYL1, CRYZ, CSDC2, CTAGE1, CTC1, CTR9, CTSK, CTSO, CTTN, CUL5, CUTC, CWC15,
CWC22, CYBC1, CYBRD1, CYFIP1, CYP2U1, DACT1, DAG1, DARS2, DAW1, DBF4B, DBT, DCAF16, DCAKD, DCTN2, DCTN4, DCTN5, DCTN6, DCUN1D1, DDI2, DDX20, DDX50, DDX6, DECR1, DEDD2, DELE1,
DENND1B, DENND2A, DEPDC1, DEPDC1B, DERA, DESI1, DGKA, DGKE, DHFR, DHRS11, DHX30, DHX33, DIS3L, DISC2, DISP1, DLAT, DLD, DLX2, DMC1, DMWD, DNA2, DNAAF10, DNAH5, DNAJA1, DNAJA2,
DNAJA3, DNAJB6, DNAJB9, DNAJC10, DNAJC27, DNAJC27-AS1, DNAL4, DNASE1L3, DNTTIP2, DOCK7, DOK1, DONSON, DPAGT1, DPH5, DPH6, DPM1, DPY19L2P2, DPYSL3, DRG1, DSCC1, DSP, DST, DTX3, DUT, DYNC1LI2,
DYNC2I2, DYNLL1, DYNLRB1, DYNLT2, DYNLT3, DYNLT5, DYRK1A, EAF1, EAF2, EBF1, ECD, ECE2, ECM2, EDEM2, EEF1A1, EEF1AKMT2, EEF1B2, EEF1G, EEF2, EFCAB13, EHD1, EHMT1, EID1, EIF2A, EIF2AK2,
EIF2B2, EIF2B5, EIF2S1, EIF3G, EIF3I, EIF3J, EIF4B, EIF4E2, EIF4ENIF1, ELK4, ELMOD3, ELOF1, ELP2, ELP4, EMC2, EMC7, ENO1, ENPP1, ENPP2, ENTPD7, EOGT, EPC1, EPHX4, EPS8, EPS8L3,
ERAL1, ERAP2, ERCC6L2, ERCC6L2-AS1, ERGIC1, ERGIC2, ERGIC3, ERLIN1, ERLIN2, ERN1, ERP29, ERVK13-1, ESD, ESM1, ETF1, ETFA, EXD1, EXO5, EXOC1, EXOC3, EXOC5, EXOG, EXTL2, F2RL1, FAF1,
FAM111A, FAM114A2, FAM120B, FAM124A, FAM131A, FAM149B1, FAM162B, FAM168B, FAM181B, FAM216A, FAM222B, FAM229B, FAM234B, FAM3C, FAM91A1, FANCI, FASTKD2, FBXL18, FBXL3, FBXO15, FBXO22, FBXO38, FBXO47, FBXO48, FBXO8,
FBXW2, FBXW7, FCRLB, FCSK, FER, FHIP1A, FIRRM, FKBP10, FKBP11, FKBP15, FKTN, FLAD1, FLCN, FLJ13224, FLT1, FMN2, FMO5, FNDC3A, FNTA, FOXJ2, FOXO4, FOXRED1, FRA10AC1, FRMD8, FTH1,
FTO, FTSJ3, FUBP3, FUNDC2, FYRD1, FZD1, FZD2, GABPA, GABPB1-IT1, GALC, GART, GAS2L3, GATAD2B, GBP1, GCLC, GEMIN8P4, GFOD2, GFPT1, GFUS, GGNBP2, GIPC1, GIPR, GKN1, GLA, GLE1,
GLOD4, GLRB, GLRX5, GLUL, GLYATL1, GLYCTK, GMEB1, GMNN, GNAI1, GNAI3, GNB1L, GNE, GNG11, GNG12, GNL2, GNL3L, GOLGA1, GOLM2, GOLT1B, GPALPP1, GPAT4, GPATCH11, GPATCH2, GPATCH3, GPATCH4,
GPN3, GPX7, GPX8, GREM2, GRIPAP1, GRK4, GRK5, GRWD1, GSTA3, GSTA4, GSTCD, GTF2E2, GTF2F2, GTF2H2C, GTF2H2C_2, GTF3C3, GUF1, GXYLT1, GYG1, GZF1, H1-5, H2AC13, H2AC15, H2AC16, H2AC20,
H2BC10, H2BC21, H2BC5, H2BC8, H2BC9, H2BP1, H3-3A, H3C11, H3C6, H3P6, HACL1, HAGH, HAS2, HAUS3, HAUS4, HAX1, HBD, HCRTR2, HDAC2, HDGFL3, HDHD2, HEATR5B, HEBP2, HECA, HEG1,
HEPACAM, HEPN1, HERPUD2, HEXIM1, HEXIM2, HHEX, HIBADH, HIBCH, HIGD2B, HILPDA, HINFP, HIRIP3, HMCES, HMCN1, HMG20A, HMGB1, HMGCL, HMGCR, HMGN1, HNRNPA3, HNRNPD, HNRNPH2, HNRNPUL1, HOPX, HPS4,
HSP90B1, HSPA14, HSPB1, HSPD1, HSPE1, HSPE1-MOB4, HTR2A, HTRA4, HYCC2, IARS1, ICE2, ID2, IFI16, IFI27L2, IFI44L, IFRD1, IFT122, IFT20, IFT70A, IFT70B, IGF1, IGFBP6, IKBIP, IKBKG, IKZF2,
IKZF3, IL12B, IL13RA1, IL1A, IL1RAPL1, IL21R, IL23A, IL24, IL31RA, IL7R, ILF3, ILRUN, IMMP1L, IMPACT, INKA2, INO80E, INPP5A, INPP5F, INTS12, IP6K1, IP6K2, IPO9, IPPK, IQCB1, IRAG1-AS1,
IRAK1BP1, IRF3, IST1, ISY1, ISY1-RAB43, ITGA3, ITGA7, ITGB1BP1, ITPA, ITPRID2, IWS1, JAK2, JARID2, JCAD, JKAMP, JMJD6, JRKL, KANK2, KATNBL1, KBTBD3, KBTBD4, KCND2, KCNJ8, KCNK2, KCNMB2,
KCTD18, KCTD2, KCTD4, KDF1, KDM4D, KDM6A, KHDRBS3, KIAA0319L, KIAA0513, KIAA0586, KIAA0753, KIAA1191, KIF13A, KIF7, KISS1, KLB, KLF5, KLHL20, KLHL28, KLHL3, KLHL38, KPNA4, KPNA5, KPTN, KRABD4,
KRT10, KRT10-AS1, KTN1, KTN1-AS1, KYNU, L3HYPDH, LAMA2, LAMC2, LAMTOR1, LAMTOR3, LARP6, LATS1, LDB2, LENG1, LHFPL1, LIN7C, LINC00115, LINC00426, LINC00460, LINC00467, LINC00526, LINC01547, LINC01587, LINC01963, LINC02817,
LINC02915, LINC03042, LIPC, LIPT1, LIX1L, LLPH, LMF2, LNP1, LNPK, LNX2, LOC100128164, LOC100131564, LOC100131655, LOC100134868, LOC100272217, LOC100287036, LOC100287944, LOC100288842, LOC100288846, LOC100289361, LOC100505658, LOC100505718, LOC100506023, LOC100506469, LOC100506548,
LOC100507557, LOC145783, LOC148413, LOC154872, LOC284080, LOC285626, LOC286189, LOC399715, LOC642852, LOC643923, LOC644838, LOC653653, LOC727896, LOC728024, LOC728613, LOC728819, LOC729950, LOH12CR2, LPAR3, LRCH1, LRCH2, LRRC23, LRRC28, LRRC49, LRRC58,
LRRK2, LRRN3, LRWD1, LSM14A, LSS, LY96, MAB21L2, MAGI3, MAK16, MALSU1, MANEA, MAP2K5, MAP3K4, MAP7D1, MAPKAPK5, MAPKAPK5-AS1, MARCKS, MARF1, MARK3, MASTL, MATCAP2, MAU2, MAVS, MBD4, MBTPS1,
MCC, MCEE, MCM3AP, MCM3AP-AS1, MCMDC2, MCRIP1, MCTS1, MCU, MCUB, MDH1B, MDM2, MDM4, ME1, MED19, MED22, MED6, MED7, MEF2A, MEF2D, MELK, MEOX1, METAP1D, METTL13, METTL14, METTL18,
METTL23, METTL25B, METTL2B, METTL6, MFAP3, MFSD1, MGARP, MGAT5, MGRN1, MICU3, MINDY1, MINPP1, MIR100HG, MIR1245B, MIR1248, MIR1538, MIR1539, MIR15B, MIR16-2, MIR17, MIR18A, MIR190A, MIR199A2, MIR19A, MIR2110,
MIR30A, MIR3148, MIR3153, MIR3173, MIR3184, MIR3193, MIR31HG, MIR3652, MIR3656, MIR3668, MIR3926-1, MIR3926-2, MIR3973, MIR423, MIR4469, MIR4470, MIR4519, MIR4646, MIR4698, MIR4707, MIR4708, MIR4729, MIR4734, MIR4738, MIR4799,
MIR484, MIR583, MIR618, MIR632, MIR9-2, MIS12, MIS18BP1, MIX23, MLC1, MLH3, MLKL, MMAA, MMAB, MMS19, MOB4, MOCS1, MOCS2, MON2, MOV10, MOXD1, MPHOSPH10, MPI, MPP4, MPV17, MRFAP1L1,
MRM2, MRNIP, MRPL1, MRPL32, MRPL35, MRPL36, MRPL46, MRPL47, MRPL50, MRPL57, MRPL9, MRPS11, MRPS15, MRPS16, MRPS18A, MRPS21, MRPS27, MRRF, MRS2, MSANTD2, MSL2, MSRA, MSRB3, MT1E, MTCL1,
MTCL2, MTCP1, MTERF1, MTERF2, MTERF3, MTF1, MTF2, MTHFD2L, MTHFR, MTHFS, MTIF2, MTMR2, MTRF1L, MTRFR, MTX3, MUS81, MUTYH, MVK, MYBL1, MYBPHL, MYH11, MYH16, MYL12B, MYO6, MYO9A,
MYOCD, MYPN, NAA16, NAA38, NAGK, NALF1, NAMPT, NAPEPLD, NBAS, NCAPH, NCAPH2, NCDN, NCK1, NCOA3, NDE1, NDFIP2, NDP, NDUFA12, NDUFA5, NDUFA9, NDUFAF2, NDUFAF7, NDUFB11, NDUFB3, NDUFB4,
NDUFB5, NDUFB9, NDUFS3, NDUFS5, NECAP1, NEDD4, NEMF, NEMP2, NEO1, NEXN, NFAT5, NFATC2, NFXL1, NHLRC2, NHSL1-AS1, NIFK, NINL, NIPA2, NIPSNAP3A, NIT1, NLRP1, NLRP14, NMD3, NMT2, NOC3L,
NOL11, NOL8, NOP14, NOP14-AS1, NOP58, NPAS2, NPHP3, NPHP3-ACAD11, NPHP3-AS1, NPR2, NQO1, NR1H3, NRAS, NSUN2, NT5C3B, NTMT1, NUDT1, NUDT17, NUDT2, NUDT21, NUFIP1, NUP133, NUP155, NUP160, NUP35,
NUP42, NUP85, NVL, NXF1, OAS3, OAZ3, OBI1, OCIAD1, ODAD1, ODAD2, ODAD4, OFD1, OGFOD1, OGFOD2, OGFR, OGG1, OLFML2B, OR2F2, OR51T1, OR8D1, ORC2, ORC4, ORC5, ORC6, ORMDL1,
OSGEPL1, OSR2, P2RX4, PAAF1, PACS1, PAICS, PAK1IP1, PALB2, PAM, PAM16, PAPSS2, PAQR3, PAQR8, PARP14, PARP16, PARPBP, PATL1, PAWR, PCBP1, PCBP1-AS1, PCCA, PCDH7, PCED1A, PCMTD1, PCNX1,
PCNX2, PCSK7, PDCD11, PDE1A, PDHB, PDIA6, PDK1, PDP1, PDSS2, PDXK, PEX1, PEX13, PEX3, PEX39, PFDN2, PFKM, PFN4, PGAM1, PGAP1, PGBD2, PGBD4, PGM5P2, PGS1, PHKB, PHOX2B,
PHTF1, PHTF2, PIGF, PIGK, PIGN, PIGP, PIGY, PIM1, PIP4P2, PITX1, PJA2, PKD1L1, PKD1L1-AS1, PKIB, PKN2, PLA2G4C, PLAG1, PLAT, PLCE1, PLD3, PLEKHA8, PLIN2, PLK1, PLOD2, PLOD3,
PLS1, PM20D2, PMM2, PMS1, PMVK, PNO1, PNRC1, PNRC2, PODN, POFUT2, POFUT4, POGK, POLD3, POLE4, POLH, POLR1C, POLR1D, POLR1H, POLR2B, POLR2F, POLR2K, POMP, POMZP3, POP1, PORCN,
POSTN, PPHLN1, PPID, PPIE, PPIL1, PPIL3, PPM1D, PPM1G, PPP1CC, PPP1R12A, PPP1R15B, PPP1R1C, PPP1R9B, PPP2R3C, PPP3CA-DT, PPP3CB, PPP4R2, PPP4R3B, PRDM10, PRDX2, PRDX4, PRELID3B, PREPL, PRH1-PRR4, PRIMPOL,
PRKAB2, PRKACB, PRKAR1B, PRKAR2B, PRKCA, PRKCE, PRKCI, PRKG2, PRKRIP1, PRMT7, PRMT9, PRP4K, PRPF4, PRR11, PRR16, PRR7, PRRC2C, PRRG1, PRRT2, PRSS12, PRSS35, PRUNE1, PRXL2C, PSKH1, PSMA2,
PSMA3, PSMA3-AS1, PSMA6, PSMA7, PSMB1, PSMB5, PSMC3, PSMC3IP, PSMD12, PSMD13, PSMD5, PSME2, PTBP2, PTCD2, PTDSS1, PTGER2, PTGR1, PTGR2, PTN, PTPMT1, PTPN22, PTPRM, PTTG1IP, PUM3, PUS10,
PUS3, PWP1, PXT1, QARS, RAB27B, RAB28, RAB29, RAB35, RAB8B, RABEP1, RABL2A, RAD51, RAD51C, RAD54B, RAET1E, RAI14, RALB, RALGAPA1, RAMAC, RANBP9, RANGAP1, RANGRF, RAP1GDS1, RAPGEF2, RASA1,
RASAL2, RASGRP2, RASGRP3, RBBP4, RBCK1, RBKS, RBM10, RBM12B-AS1, RBM17, RBM18, RBM20, RBM22, RBM25, RBM43, RBM7, RBM8A, RBMS3, RBMX2, RBX1, RCBTB1, RCC2, RCN1, RCN2, RCOR1, RCOR3,
RDH13, RECK, RECQL, RECQL5, REEP3, RELCH, RERE, RETSAT, RFT1, RGS4, RHBDD2, RHOA, RHOJ, RIDA, RINT1, RIOK3, RIPOR3, RMI1, RNF135, RNF138P1, RNF139, RNF20, RNF214, RNF4, RNFT1,
ROBO3, ROBO4, RP9, RPA1, RPF2, RPGRIP1L, RPL14, RPL22L1, RPL23AP7, RPL23AP82, RPL24, RPL30, RPL37A, RPL39, RPL4, RPL7A, RPL8, RPN2, RPP30, RPPH1, RPRD1B, RPS13, RPS15, RPS21, RPS23,
RPS25, RPS26, RPS27A, RPS27L, RPS28, RRAGA, RRM2, RRN3, RRP7BP, RTF1, RTL10, RTN4, RTN4IP1, RUFY1, RWDD4, RXYLT1, RYBP, S100A3, S100A5, SAMM50, SAP18, SAP30BP, SASH1, SAV1, SBNO2,
SCAMP1, SCARNA10, SCFD1, SCG5, SCIN, SCLY, SCMH1, SCN9A, SCRN3, SDHD, SEC24A, SEC24C, SEC31B, SEC61B, SEC61G, SEC62, SEMA3A, SEMA5A, SENP1, SEPSECS, SEPTIN8, SERINC1, SERP1, SERPINB1, SERPINB6,
SERPINE2, SERTAD2, SETDB1, SF1, SF3B3, SFXN1, SFXN4, SGCB, SGO1, SH3D19, SH3TC2, SHPRH, SHQ1, SIL1, SIRT3, SIX1, SKA2, SKA3, SLAIN2, SLC10A7, SLC11A2, SLC1A5, SLC20A1, SLC22A17, SLC25A12,
SLC25A15, SLC25A21, SLC25A28, SLC25A35, SLC26A2, SLC2A2, SLC30A6, SLC30A7, SLC31A1, SLC35A4, SLC35D1, SLC35D2, SLC35F5, SLC35G6, SLC37A2, SLC38A2, SLC38A4, SLC38A6, SLC39A8, SLC43A3, SLC5A6, SLC60A2, SLC71A1, SLC7A6OS, SLC8A1,
SLC9A6, SLC9A8, SLC9A9, SLC9B1, SLF2, SLFN11, SLFN5, SLIRP, SLK, SLMO2-ATP5E, SLU7, SLX4, SLX9, SMAD4, SMARCE1, SMC3, SMG8, SMIM26, SMPD4, SMURF2, SMYD2, SMYD4, SNAP29, SNCAIP, SNHG10,
SNORA10, SNORA14B, SNORA28, SNORA3B, SNORA40, SNORA44, SNORA46, SNORA50C, SNORA51, SNORA57, SNORA61, SNORA62, SNORA63, SNORA65, SNORA72, SNORA74B, SNORA81, SNORA9, SNORD100, SNORD103C, SNORD110, SNORD114-20, SNORD139, SNORD22, SNORD26,
SNORD27, SNORD28, SNORD30, SNORD31, SNORD32A, SNORD33, SNORD34, SNORD45A, SNORD46, SNORD50A, SNORD50B, SNORD58A, SNORD58B, SNORD60, SNORD61, SNORD75, SNORD76, SNRK, SNRNP200, SNRNP35, SNRNP40, SNRPA, SNRPA1, SNUPN, SNX1,
SNX17, SNX24, SNX32, SOCS3, SOCS4, SON, SOS2, SOX4, SOX5, SP100, SPACDR, SPAG16, SPAG6, SPATA2, SPATA24, SPATA7, SPCS3, SPG21, SPG7, SPOPL, SPTLC1, SPTLC3, SRD5A1, SREBF1, SRGAP1,
SRM, SRP68, SRPRA, SRRD, SRRM1, SRSF9, SRXN1, SS18, SS18L1, SSB, SSBP2, SSH2, SSMEM1, SSR4P1, SSU72, ST6GALNAC5, ST7-AS1, ST7-OT4, ST7L, STAM, STARD4, STAT5B, STIL, STK11IP, STK33,
STRADA, STRN3, STXBP1, STXBP4, STXBP5, SUB1, SUFU, SUGT1P1, SUGT1P3, SVIL, SWAP70, SWT1, SYDE2, SYF2, SYNGR1, SYNRG, SYPL1, SYVN1, TACO1, TADA3, TAF12, TAF13, TAF2, TAF6L, TAMM41,
TANC1, TANK, TAPBPL, TARS1, TATDN1, TBC1D20, TBC1D7, TBCC, TBCK, TCAIM, TCEAL4, TCEAL9, TCEANC, TCEANC2, TCF12, TCF21, TDP1, TEAD4, TEC, TECPR2, TEX26, TFAM, TFDP2, TFIP11, TFPI,
THADA, THAP2, THAP3, THAP5, THAP9, THOC1, THRAP3, THSD7A, THUMPD2, THUMPD3, TIAL1, TIFA, TIGD1, TIGD2, TIGD6, TIMM10B, TIMM17A, TIMM21, TIRAP, TLR3, TM2D2, TM4SF20, TM9SF1, TM9SF2, TMA7,
TMBIM4, TMCO1, TMED10, TMED3, TMED4, TMEM100, TMEM106A, TMEM106C, TMEM11, TMEM126B, TMEM128, TMEM140, TMEM147, TMEM14B, TMEM14C, TMEM150C, TMEM154, TMEM168, TMEM17, TMEM186, TMEM214, TMEM219, TMEM222, TMEM234, TMEM266,
TMEM35B, TMEM39B, TMEM41B, TMEM59, TMEM68, TMEM80, TMEM94, TMF1, TMPO, TMPRSS11D, TMSB4X, TMX2, TMX2-CTNND1, TNFRSF19, TNFRSF9, TNKS2, TNPO3, TNRC18, TOGARAM1, TOMM70, TOPBP1, TOPORS, TOR1AIP1, TOR1AIP2, TP53,
TP53TG1, TPI1P2, TPX2, TRAFD1, TRAM1L1, TRAPPC10, TRAPPC11, TRAPPC13, TRAPPC2, TRAPPC4, TRIM13, TRIM23, TRIM3, TRIM38, TRIM44, TRIM45, TRIM5, TRIM61, TRIM66, TRIP13, TRMO, TRMT1L, TRMT44, TRMT5, TRMU,
TRPA1, TRPC4, TRUB1, TSC1, TSLIG1, TSR1, TTC12, TTC36, TTC5, TTI1, TTI2, TTLL11, TUBA1C, TUBB3, TUBE1, TUBGCP4, TUG1, TUSC3, TUT4, TUT7, TWF1, TWF2, TXN2, TXNL1, U2SURP,
UBAC2-AS1, UBAP2L, UBE2A, UBE2C, UBE2G2, UBE2T, UBE3D, UBIAD1, UBL7, UBLCP1, UBR4, UBXN7, UBXN8, UFL1, UFM1, UFSP2, UGCG, UGDH, ULBP1, UMPS, UNC13B, UNC50, UNK, UQCC1, UQCC3,
UQCR10, UQCRC1, UQCRC2, UROS, USF3, USO1, USP12, USP15, USP3, USP33, USP4, USP40, USP49, USP53, USP6NL, UTP23, UTP4, VAMP4, VAMP5, VCPIP1, VIPAS39, VIRMA, VIT, VNN2, VPS13C,
VPS16, VPS33B, VPS35, VPS4B, VPS54, VTI1A, VWA3B, WAC, WAPL, WASH2P, WDHD1, WDR12, WDR26, WDR27, WDR33, WDR5B, WDR77, WDR82, WHAMMP3, WRNIP1, WWP1, XBP1, XIAP, XPNPEP1, XPO5,
XRCC6, XRN2, YAE1, YARS2, YIPF1, YIPF3, YIPF4, YIPF6, YME1L1, YTHDC2, YWHAB, YWHAG, YY1AP1, ZBED6, ZBTB1, ZBTB18, ZBTB39, ZBTB6, ZC2HC1A, ZC3H13, ZC3H18, ZCCHC10, ZCCHC17, ZCCHC9, ZCRB1,
ZDHHC16, ZDHHC18, ZDHHC20, ZDHHC6, ZDHHC7, ZFAND2B, ZFC3H1, ZFHX4, ZFP69B, ZKSCAN4, ZMAT5, ZNF106, ZNF133, ZNF146, ZNF148, ZNF189, ZNF2, ZNF207, ZNF214, ZNF215, ZNF22, ZNF22-AS1, ZNF226, ZNF23, ZNF235,
ZNF248, ZNF260, ZNF274, ZNF284, ZNF300, ZNF319, ZNF358, ZNF432, ZNF436, ZNF445, ZNF462, ZNF480, ZNF501, ZNF510, ZNF543, ZNF546, ZNF561, ZNF573, ZNF584, ZNF614, ZNF615, ZNF619, ZNF639, ZNF660, ZNF689,
ZNF70, ZNF700, ZNF747, ZNF770, ZNF780A, ZNF780B, ZNF793, ZNF804A, ZNF808, ZNF830, ZNHIT1, ZPR1, ZRANB1, ZRSR2, ZSCAN29, ZSCAN30, ZSWIM5, ZSWIM6, ZSWIM7, ZWILCH, ZZZ3

Set: H3K23ac_IMR90
